microRNA set: trophectodermal cell fate commitment (GO:0001830)
Species: Mus musculus
Database: miEAA, GO Annotations indirect mature

microRNAs (5):
mmu-miR-470-5p, mmu-miR-24-3p, mmu-miR-1981-5p, mmu-miR-1971, mmu-miR-124-5p
